Disease: sitosterolemia
Species: Rattus norvegicus
Database: Alliance of Genome Resources disease annotations
Description: An intestinal disease with autosomal recessive inheritance characterized by unrestricted intestinal absorption of both cholesterol and plant-derived cholesterol-like molecules resulting in xanthomas, arthralgia, premature atherosclerosis, and hemolytic anemia with stomatocytosis and macrothrombocytopenia.
Identifier: DOID:0090019
Synonyms: phytosterolemia; plant sterol storage disease; pseudohomozygous familial hypercholesterolemia; STSL
Parent terms: is a autosomal recessive disease; is a intestinal disease; is a Hypercholesterolemia
Child terms with annotated genes: sitosterolemia 2 (1); sitosterolemia 1 (1)
Evidence codes: IAGP association of genotype and phenotype; IEA electronic annotation

Associated genes (2):
- Abcg5 (ATP binding cassette subfamily G member 5): implicated via orthology, IEA based on ABCG5 (Hsa) | implicated, IAGP PMID:16026620
- Abcg8 (ATP binding cassette subfamily G member 8): implicated via orthology, IEA based on ABCG8 (Hsa), Abcg8 (Mmu)
